Set: No annotation - 8
Species: Homo sapiens
Database: Harmonizome dataset CM4AI U2OS Cell Map Protein Localization Assemblies
Set type: biological term
Association: protein-biological term associations from integrated AP-MS interactions and IF imaging
Measurement: association by data aggregation

Genes (43):
- PLEKHA4 (pleckstrin homology domain containing A4)
- MAP7 (microtubule associated protein 7)
- IMPDH1 (inosine monophosphate dehydrogenase 1)
- HOMER2 (homer scaffold protein 2)
- CAMK2D (calcium/calmodulin dependent protein kinase II delta)
- MYO5A (myosin VA)
- TXLNG (taxilin gamma)
- SAPCD2 (suppressor APC domain containing 2)
- KLHDC8B (kelch domain containing 8B)
- TSR3 (TSR3 ribosome maturation factor)
- MON1B (MON1 vesicular trafficking associated B)
- TRMT2A (tRNA methyltransferase 2A)
- FLII (FLII actin remodeling protein)
- KDELR2 (KDEL endoplasmic reticulum protein retention receptor 2)
- CYTH3 (cytohesin 3)
- ZNRD2 (zinc ribbon domain containing 2)
- FAM43B (family with sequence similarity 43 member B)
- PRKAR1A (protein kinase cAMP-dependent type I regulatory subunit alpha)
- TXLNA (taxilin alpha)
- HOMER3 (homer scaffold protein 3)
- CCZ1B (CCZ1B vacuolar protein trafficking and biogenesis associated)
- EIF2AK4 (eukaryotic translation initiation factor 2 alpha kinase 4)
- SAMD1 (sterile alpha motif domain containing 1)
- PUSL1 (pseudouridine synthase like 1)
- PYCR3 (pyrroline-5-carboxylate reductase 3)
- MIS18BP1 (MIS18 binding protein 1)
- PPOX (protoporphyrinogen oxidase)
- BTF3L4 (basic transcription factor 3 like 4)
- ELP2 (elongator acetyltransferase complex subunit 2)
- IMPDH2 (inosine monophosphate dehydrogenase 2)
- NUDT19 (nudix hydrolase 19)
- MARK4 (microtubule affinity regulating kinase 4)
- RAPGEF6 (Rap guanine nucleotide exchange factor 6)
- CAPN2 (calpain 2)
- CAMSAP2 (calmodulin regulated spectrin associated protein family member 2)
- USP9X (ubiquitin specific peptidase 9 X-linked)
- METAP1 (methionyl aminopeptidase 1)
- PNMA1 (PNMA family member 1)
- CEP57 (centrosomal protein 57)
- MYO9B (myosin IXB)
- WDR59 (WD repeat domain 59)
- EIF4G2 (eukaryotic translation initiation factor 4 gamma 2)
- TTC31 (tetratricopeptide repeat domain 31)
